Organism: Homo sapiens
Source: miEAA, NPInter mature

microRNAs (30):
- hsa-miR-106a-3p
- hsa-miR-106b-3p
- hsa-miR-130a-3p
- hsa-miR-130b-3p
- hsa-miR-20b-3p
- hsa-miR-21-3p
- hsa-miR-301a-3p
- hsa-miR-301b-3p
- hsa-miR-302a-3p
- hsa-miR-302b-3p
- hsa-miR-302d-3p
- hsa-miR-302e
- hsa-miR-3666
- hsa-miR-372-3p
- hsa-miR-373-3p
- hsa-miR-4295
- hsa-miR-454-3p
- hsa-miR-486-3p
- hsa-miR-490-3p
- hsa-miR-519d-3p
- hsa-miR-520a-5p
- hsa-miR-520b-3p
- hsa-miR-520c-3p
- hsa-miR-520d-5p
- hsa-miR-520e-3p
- hsa-miR-526b-3p
- hsa-miR-532-3p
- hsa-miR-542-3p
- hsa-miR-590-3p
- hsa-miR-93-3p

microRNA set: RP11-869B15.1
